Organism: Mus musculus
Source: DIANA-TarBase v9

Targets supported by HITS-CLIP (24):
- Ap3d1 (adaptor-related protein complex 3, delta 1 subunit)
- Asb4 (ankyrin repeat and SOCS box-containing 4)
- Ccnc (cyclin C)
- Dctn3 (dynactin 3)
- Ecpas (Ecm29 proteasome adaptor and scaffold)
- Eif4g1 (eukaryotic translation initiation factor 4, gamma 1)
- Gata4 (GATA binding protein 4)
- Hk1 (hexokinase 1)
- Hspa5 (heat shock protein family A (Hsp70) member 5)
- Map1a (microtubule-associated protein 1 A)
- Msrb3 (methionine sulfoxide reductase B3)
- Mtf2 (metal response element binding transcription factor 2)
- Mtr (5-methyltetrahydrofolate-homocysteine methyltransferase)
- Naprt (nicotinate phosphoribosyltransferase)
- Neo1 (neogenin)
- Net1 (neuroepithelial cell transforming gene 1)
- Oxsr1 (oxidative-stress responsive 1)
- Sh2b3 (SH2B adaptor protein 3)
- Synpo2l (synaptopodin 2-like)
- Tln1 (talin 1)
- Tmem168 (transmembrane protein 168)
- Tnnc1 (troponin C, cardiac/slow skeletal)
- Txnl1 (thioredoxin-like 1)
- Zfr (zinc finger RNA binding protein)

Targets supported by qCLASH (1):
- Smarcc1 (SWI/SNF related BAF chromatin remodeling complex subunit C1)

microRNA: mmu-miR-486b-5p
